# ABplpaaa

Organism: Caenorhabditis elegans
Source: Alliance of Genome Resources curated wild-type expression

embryonic cell

Genes expressed here (6):
- cnd-1 (Neurogenic differentiation factor 1): (Nematoda Life Stage, in situ reporter) PMID:18587405
- egl-18 (Putative transcription factor egl-18): (Nematoda Life Stage, in situ reporter) PMID:11532911
- elt-6 (Transcription factor elt-6): (Nematoda Life Stage, in situ reporter) PMID:11532911
- hlh-2 (Helix-loop-helix protein hlh-2): (Nematoda Life Stage, immunohistochemistry) PMID:9187144
- pes-1 (Forkhead box protein pes-1): (Nematoda Life Stage, in situ reporter) PMID:8162851
- ten-1 (EGF-like domain-containing protein;Teneurin-1;Tox-GHH domain-containing protein): (Nematoda Life Stage, in situ reporter) PMID:15936327

Identifier: WBbt:0006315
Parent terms: is a embryonic cell
